# immunodeficiency 96

Organism: Danio rerio
Source: Alliance of Genome Resources disease annotations
Evidence codes: IEA electronic annotation

A primary immunodeficiency disease that is characterized by onset of recurrent, usually viral, respiratory infections in infancy or early childhood and that has material basis in homozygous or compound heterozygous mutation in the LIG1 gene on chromosome 19q13.

Associated genes (1):
- lig1 (DNA ligase 1): implicated via orthology, IEA based on LIG1 (Hsa)

Identifier: DOID:0061066
Synonyms: IMD96
Parent terms: is a autosomal recessive disease; is a primary immunodeficiency disease
